microRNA set: Ion homeostasis
Species: Homo sapiens
Database: miEAA, miRPathDB Reactome mature

microRNAs (5):
hsa-miR-6850-3p, hsa-miR-6822-3p, hsa-miR-938, hsa-miR-3171, hsa-miR-6886-3p
